carbohydrate derivative catabolic process
Macaca mulatta, Gene Ontology annotations

The chemical reactions and pathways resulting in the breakdown of carbohydrate derivative.

Identifier: GO:1901136
Synonyms: carbohydrate derivative breakdown; carbohydrate derivative catabolism; carbohydrate derivative degradation
Parent terms: is a catabolic process; is a carbohydrate derivative metabolic process
Child terms with annotated genes: aminoglycan catabolic process (32); glycoprotein catabolic process (37); lipopolysaccharide catabolic process (1); ribonucleotide catabolic process (70); glycolipid catabolic process (14); glycerol-3-phosphate catabolic process (2); amino sugar catabolic process (14); deoxyribose phosphate catabolic process (22); glycosyl compound catabolic process (19)
Aspect: biological process
Evidence codes: IEA electronic annotation

Genes annotated directly (1):
- IDS (iduronate 2-sulfatase): involved in, IEA

Further genes annotated to more specific terms (166):
MMP12, DCTPP1, UPP2, PGK1, HINT1, LYG1, HPSE, ENO2, GBA1, NT5C1A, GPD1, ADA, NPL, BPGM, GBA2, GLA, AMDHD2, ALDOC, CHIA, F7H566, PGLYRP3, EDEM2, PDE9A, PNP, GLB1,
TPI1, LOC714548, NGLY1, MAPDA, ENO4, GAPDHS, CEMIP, NAGK, HEXA, PARP6, DPYD, pgi, PFKP, ENO1, PGK2, NT5M, PFKL, HYAL1, PDE2A, HYAL4, LOC710798, EDEM3, GNPDA2, PGLYRP1, NEU4,
ENO3, A0A5F7ZFW5, SGSH, A0A1D5RJU6, CD44, ARSB, CHI3L1, DUT, GUSBA, DPYS, FBXO2, ENPP4, DERA, NT5E, EDEM1, PDE8A, IDUA, ADA2, SULF2, LYG2, NT5C2, NT5C, PGAM1, PGAM2, PFKM,
FUCA2, GPD1L, GPI, ITPA, NT5DC4, GDA, MANBA, ENTPD4, PGLYRP4, APRT, PDE4D, PKM, FUCA1, FBXO44, PGLYRP2, LOC704249, PFKFB2, GAPDH, HEXB, LYVE1, HK1, ENTPD7, ALDOA, HPRT1, UPP1,
UPB1, PDE4B, CEMIP2, HKDC1, RENBP, NEU3, AGGF1, TGFB1, FBXO6, ADPGK, A0A5F7ZE21, OVGP1, LOC703284, MAN2B2, NAGA, GNS, STAB2, NEU1, LOC696959, ALDOB, NUDT18, CDA, MAN2B1, SPAM1, GPC1,
AOAH, ARAP1, ALDH1A1, ENTPD5, LOC694593, CTBS, CHI3L2, PDE4A, GCK, NCCRP1, CHIT1, SAMHD1, PDE8B, NAGLU, NUDT1, HK2, HMMR, STT3B, PDE2A3, SLC9A1, NEU2, PKLR, POMK, ADAMTS20, GNPDA1,
GALC, ADAMTS4, FBXO17, NUDT15, HYAL3, PDE4C, AMPD3, GM2A, HYAL2, UCP2, SULF1, ADAMTS12, A0A1D5R147, XDH, HK3, GBA3
